microRNA: gga-miR-1643-3p
Species: Gallus gallus
Database: miRDB v6.0
Method: targets predicted by MirTarget, scored from 50 to 100; a score above 80 is most likely real

Predicted targets, score 80 to 90 (162):
NEXMIF KLF3 TSHZ2 LMBRD1 CFAP90 AFF3 BMPR2 MAML3 CREB1 CFLAR RTEL1 PPARG SERTAD2 PTCHD1 DCX SMARCA5 BMP10 SYNE3 NFATC3 NCK1 OGDHL CXCL12 CBP7H1 PREX1 UNKL
RAB5C MBTPS2 AGPAT3 IRF1 EPHA4 ERCC6L2 CREBRF ECM2 GPSM2 ITGB6 CCDC91 TSHZ3 SSH1 UNC5D DYNC1LI2 GPR107 FAM60A NFKB1 KIAA0930 MIER3 MPZL2 HCN1 TMPO DNAJB14 HMGCL
TEX9 DACH1 MYO9B ITGA2 SLC25A3 ADAM22 RASA1 LOC428417 ZYG11B GAB1 GAS7 PLCE1 DPP8 B3GNT2 DUSP27 EXOC5 KLB IGF1R TNS3 ZDHHC21 TRIM2 EPS15 ARVCF KIAA0825 PRDM6
PRKAR2B EHD4 RASSF2 STX12 AFDN CCDC169 LOC419112 NASP LMO7 DESI2 B4GALT6 HIVEP3 SET ATXN2 HMBOX1 NUP107 NMB ESCO1 ARNTL2 RAB14 SLC4A4 PPP1R12A RBM25 SORBS1 ANKRD27
PTPN21 STX7 TSPAN2 ANAPC10 GPR85 SAR1B ROBO2 MMP1 SETD7 REV3L TNFRSF11B SDF2L1 LRP1B STK17B GAB3 KAT2B HAS2 NUDT4 SUCO RAB22A MTFR1L MARCHF8 PLCL2 KPNA5 CFL2
GPC4 COBL EGLN3 PTBP3 PPP3CA JMY C2orf69 CAMK2D TEAD3 CLN5 SYTL5 XPR1 ATP13A3 DDX17 CLIC4 NEUROD6 ADRA2C TWNK LHX9 NLRP1L YAF2 TOPORS LEUTX PRDM5 TBC1D2B
DDX52 CTDSPL2 LHFPL6 CHMP4C NCOA2 AP3M1 KCNQ5 RCBTB1 SLC22A15 MAP3K14 CHAF1B CNTNAP4

Predicted targets, score 90 to 100 (87):
NR4A3, IGSF10, APPL1, PHF10, ARIH1, CHSY1, DNAAF9, B4GALT1, TASOR, NEO1, MYCN, HDAC9, SIM1, LOC771422, PPP3R1, ZFHX4, ERGIC1, RICTOR, TMEM183A, LOC121106448, ADGRB3, BMP3, MFAP3L, RRAS, TGM2,
RBBP7, CDK6, IFT57, NIPSNAP2, PBRM1, LAMA1, MOSPD1, MAML1, DNAL1, CADM2, C12orf75, FAM162B, EPAS1, PAPOLB, FBXO3, STRN, PAK3, TRAM1L1, ASH1L, TMPRSS2, HDX, DTL, STRN3, NABP1, XIRP2,
TMCC1, SOX2, STIL, GPR137C, AP3S1, VEZF1, ABAT, ATF7IP, FUBP1, MKRN4P, ARHGAP12, PPP2R2A, DARS, LOC101748521, GNG10, EEA1, CCSER1, SALL3, CYBRD1, ZMYND11, PHTF2, ITGB8, TCEA1, DUSP6, CRABP1,
SCN2A, STIM2, TMEM63A, SLC24A4, HIPK3, NBEA, SPOPL, ABHD18, LPGAT1, TTF2, LYPD2, SFMBT1

Transcript models since retired from RefSeq, score 80 or more (219):
XM_001233410, XM_004935632, XM_004937722, XM_004937723, XM_004937725, XM_004937731, XM_004938065, XM_004939917, XM_004940500, XM_004940501, XM_004940502, XM_004940505, XM_004940506, XM_004940510, XM_004940823, XM_004940878, XM_004940879, XM_004940880, XM_004940884, XM_004941066, XM_004943525, XM_004944723, XM_004949280, XM_004949281, XM_004949282,
XM_004949283, XM_004949285, XM_004949286, XM_015274672, XM_015275234, XM_015275735, XM_015275736, XM_015275834, XM_015276045, XM_015276278, XM_015276336, XM_015276341, XM_015276405, XM_015276406, XM_015276407, XM_015276408, XM_015276409, XM_015277249, XM_015277523, XM_015277530, XM_015277561, XM_015278054, XM_015278055, XM_015278056, XM_015278058,
XM_015278173, XM_015278174, XM_015278175, XM_015278176, XM_015278177, XM_015278178, XM_015278179, XM_015278281, XM_015278489, XM_015278496, XM_015278680, XM_015279053, XM_015279424, XM_015279752, XM_015279861, XM_015280105, XM_015280443, XM_015280444, XM_015280445, XM_015280446, XM_015280448, XM_015280450, XM_015281423, XM_015281424, XM_015281426,
XM_015281427, XM_015281763, XM_015282118, XM_015282121, XM_015282122, XM_015282176, XM_015282315, XM_015282317, XM_015282318, XM_015282319, XM_015282445, XM_015283384, XM_015283914, XM_015284514, XM_015284515, XM_015284568, XM_015284574, XM_015284580, XM_015284586, XM_015284758, XM_015284937, XM_015284938, XM_015284939, XM_015284940, XM_015284941,
XM_015284942, XM_015284948, XM_015284958, XM_015284968, XM_015285120, XM_015285126, XM_015285272, XM_015285352, XM_015285386, XM_015285818, XM_015286046, XM_015286157, XM_015286389, XM_015287271, XM_015288348, XM_015288349, XM_015288470, XM_015288471, XM_015288472, XM_015288473, XM_015288475, XM_015288476, XM_015288477, XM_015288478, XM_015288480,
XM_015288481, XM_015288482, XM_015288484, XM_015288485, XM_015288486, XM_015288487, XM_015288488, XM_015288489, XM_015288490, XM_015288491, XM_015288492, XM_015288493, XM_015288494, XM_015288495, XM_015288496, XM_015288497, XM_015288498, XM_015288499, XM_015288500, XM_015288504, XM_015288508, XM_015288509, XM_015288510, XM_015288511, XM_015288514,
XM_015288515, XM_015288518, XM_015288520, XM_015288658, XM_015288794, XM_015288799, XM_015288805, XM_015288813, XM_015289474, XM_015290252, XM_015290364, XM_015290365, XM_015290855, XM_015290856, XM_015290857, XM_015290860, XM_015290861, XM_015290912, XM_015290913, XM_015290914, XM_015291057, XM_015291203, XM_015291271, XM_015291584, XM_015291780,
XM_015292248, XM_015292386, XM_015292433, XM_015292438, XM_015292472, XM_015292729, XM_015292730, XM_015292761, XM_015292931, XM_015292933, XM_015293158, XM_015293232, XM_015293396, XM_015294014, XM_015294772, XM_015295865, XM_015296144, XM_015296458, XM_015297457, XM_015297580, XM_015298528, XM_015298532, XM_015298535, XM_015298548, XM_015298556,
XM_015298560, XM_015298564, XM_015298573, XM_015298594, XM_015298603, XM_015298609, XM_015298613, XM_015298618, XM_015298628, XM_015298758, XM_015299375, XM_015299376, XM_015299470, XM_015302302, XM_416661, XM_416756, XM_417236, XM_417330, XM_425086
